histone H3K4 methyltransferase activity
Dictyostelium discoideum, Gene Ontology annotations

Catalysis of the reaction: S-adenosyl-L-methionine + histone H3 L-lysine (position 4) = S-adenosyl-L-homocysteine + histone H3 N6-methyl-L-lysine (position 4). This reaction is the addition of up to three methyl groups to the lysine residue at position 4 of the histone H3 protein.

Identifier: GO:0042800
Synonyms: histone H3 lysine 4-specific methyltransferase activity; histone H3K4 methylase activity; histone lysine N-methyltransferase activity (H3-K4 specific); histone methylase activity (H3-K4 specific); histone methyltransferase activity (H3-K4 specific); histone-H3K4 methyltransferase activity
Parent terms: is a protein-lysine N-methyltransferase activity; is a histone H3 methyltransferase activity
Child terms with annotated genes: histone H3K4 monomethyltransferase activity (1); histone H3K4 trimethyltransferase activity (1)
Aspect: molecular function
Evidence codes: IBA biological aspect of ancestor; IDA direct assay; IEA electronic annotation

Genes annotated directly (2):
- DDB_G0271754 (hypothetical protein): contributes to, IDA PMID:20188556
- set1 (SET domain-containing protein): enables, IDA PMID:16469305; IEA; IBA

Genes annotated directly: enables, IBA (4):
- DDB_G0268280 (hypothetical protein)
- DDB_G0279347 (hypothetical protein)
- DDB_G0269826 (hypothetical protein)
- DDB_G0287857 (hypothetical protein)

Further genes annotated to more specific terms (1):
DDB_G0288227
